Organism: Homo sapiens
Source: Harmonizome dataset GO Biological Process Annotations 2023
Set type: biological process
Association: gene-biological process associations from curated gene annotations
Measurement: association by literature curation

Genes (42):
LAPTM5 AP3D1 RTN4 SORL1 MFSD1 PIK3R4 SCARB2 SNX16 BECN1 CACNG2 M6PR AP4M1 CACNG5 RAB7A CACNG3 NAGPA HGS ATP13A2 RNF128 SH3BP4 ZFYVE16 KPTN VPS4A ATG14 SZT2
CD81 CACNG7 CACNG4 NCOA4 NEDD4 GCC2 PXK KICS2 CACNG8 GLMP AP3M1 LAMTOR5 LAMTOR4 PIK3C3 GGA3 LMBRD1 WASH3P

Gene set: protein localization to lysosome
A process in which a protein is transported to, or maintained in, a location within a lysosome. (Gene Ontology, GO_0061462)
Link: http://amigo.geneontology.org/amigo/term/GO_0061462
